# short maxilla

Organism: Mus musculus (genes given as human orthologs)
Source: Harmonizome dataset MPO Gene-Phenotype Associations
Set type: phenotype
Association: gene-phenotype associations from phenotyping studies of knockout mice
Measurement: association by various assays depending on phenotype

reduced length of the upper jaw bone (Mammalian Phenotype Ontology, MP_0000097)

Genes (33):
ALX1, ARID5B, ARSB, BCL11B, BMP5, CHST11, CREBBP, DLX5, FGFR2, GJA1, GLI2, HOXA3, HRAS, LMNA, LTBP1, LTBP3, MIR140, MMP14, MMP2, MSX1, NPR2, PAX7, PHEX, PKDCC, SATB2,
SCHIP1, SH3PXD2B, SIX1, TCOF1, TFAP2A, TIPARP, TRPS1, ZEB1

Link: http://www.informatics.jax.org/searches/Phat.cgi?id=MP:0000097
